# cargo receptor activity

Organism: Schizosaccharomyces pombe
Source: Gene Ontology annotations
Aspect: molecular function
Evidence codes: EXP inferred from experiment; IBA biological aspect of ancestor; IC inferred by curator

Binding specifically to a substance (cargo) to deliver it to a transport vesicle. Cargo receptors span membranes (for instance the plasma membrane or the endoplasmic reticulum membrane), binding simultaneously to cargo molecules and coat adaptors, to efficiently recruit the cargo molecules to nascent vesicles.

Genes annotated directly (3):
- erv14 (cornichon family protein Erv14): enables, IBA
- cor1 (cornichon family protein): enables, IBA
- nbr1 (protein Nbr1): enables, EXP (has input ape2; part of cytoplasm to vacuole targeting by the NVT pathway) PMID:26365378; IBA

Genes annotated directly: contributes to, IC (6):
erv46, emp24, erv25, erp2, erv41, erp5

Further genes annotated to more specific terms (6):
- emp46 (lectin family glycoprotein receptor)
- erv29 (cargo receptor protein)
- shu1 (protein Shu1)
- SPOM_SPCC613.03 (calcium ion binding protein)
- svp26 (protein SVP26)
- vps10 (vacuolar protein sorting receptor vps10)

Identifier: GO:0038024
Parent terms: is a molecular_function
Child terms with annotated genes: vacuolar sorting signal receptor activity (1); COPII receptor activity (6); heme receptor activity (1)
